Transcription factor: HES7 (hes family bHLH transcription factor 7)
Species: Homo sapiens
Database: ChEA3, ARCHS4 co-expression library
Content: the 300 genes whose expression follows the factor's most closely across public RNA-seq samples

Co-expressed genes (300):
FCGR2A, SCAND3, CTC1, NDUFS7, CDC5L, DPP9, TMEM107, CCNL1, NOP56, RABGGTB, HINT3, UBAP2, CSKMT, CCAR1, WDR31, EIF4A2, GNL3, ZNF75A, TAF1D, ATP5MC3, BRAT1, WBP1, SIAE, WDR74, ADCY9,
RBMX, DDX39B, GNPTAB, SETP5, H4C16, SPPL2B, S1PR3, H3P4, ZNF638, TMC5, ZFR2, ARGFXP1, B9D2, H4C2, RPL23A, SLC38A6, GRAMD1B, H2BP2, FSD2, TMEM120B, MTRNR2L7, ACTG1P4, RPL21, HOXB13, MTRNR2L3,
ZMYM2, KCNMB4, BORCS8, AACS, DACT3, DBP, UST, EMX2, IL6STP1, GGA1, BLTP3A, NAV3, H2BC8, COA5, H2AC8, PAQR5, H2BC6, NOP58, H3C15, H3C14, H2BC7, H2BC26, HMGN1P14, KLLN, H2BC5,
GPR85, DKC1, PHB2, CDKL1, RAB12, POLR3A, H4C8, H2BC15, MTCO1P28, H4C5, H2AC19, SHF, ASAH2, PFAS, H2AC12, SUMO2P6, RPL17, SCUBE1, NPM1P14, H4C9, RPS3AP46, SULT1A1, MTHFD2P1, TEX101, RACK1,
H4C1, LRRC37A, EIF4A1, DCUN1D3, SLC4A8, UBAP2L, H3C12, ABCB5, H4C15, H3C6, COX7C, MAPK9, H2AC4, BCDIN3D, ZNF66, RPL3, H3C1, TRIM41, LNP1, RANBP1, HNRNPLP1, H3C8, ADGRF3, MAGED4, FSCN1P1,
DNAJB5P1, GPR35, EEF1A1P6, PLAG1, MYO10, COG8, GFOD1, PGBD4, H2BC3, RBM14-RBM4, RPL7A, H2BC12L, TRIM72, ALG14, H4C14, H3C13, H2BC21, H2BC18, FEM1AP4, SAMD12, USP17L15, PDGFA, ZNF324B, H2BC27P, KCNJ2,
PMS2P2, H2AC11, ZSWIM1, RPGRIP1, H2AC17, RTL1, CHKA, UBE2MP1, SCUBE2, UBTFL9, SFI1, SENP2, TIMM9P3, H2AC21, H3C10, MIGA1, ZNF414, CARD10, USF1, HOXB4, MTCO1P14, FAR1P1, ERCC6, RPL7L1, FASTKD4,
USP17L13, SNX18P1Y, RNF150, BHLHA15, FAM90A17, H3C2, RPSAP48, KRT8P9, ZNF688, MTND2P13, GDPGP1, OAZ3, NEK8, PCNX2, PDE10A, HLA-V, H2BC4, H2BP6, FBXL17, FTH1P16, ARGFX, SUZ12P1, H3C11, UBE2V1P7, FKRP,
H2AC25, CDH8, TNFRSF10D, EIF4A2P4, ADRB1, H2BC10, TRMT44, SMTN, DNAJB12, SNHG33, ZNF546, USP17L16P, CACNA1A, CASTOR2, RNASEH2B, NEDD4, USP17L21, GDF7, USP17L12, LST1, TRBV11-3, HS6ST1P1, RPS2P45, PTGIR, KLB,
KLF15, MRPS33P4, CDC42P2, BPNT1, EMC3-AS1, WNT3, ZNF354B, FOXK1, CICP22, SLC25A48, HS3ST1, FEM1A, H2BP1, NUCKS1P1, CPEB1, SACK1A, MTND4P12, PHKG1P4, TRO, BROX, DAW1, RPL4, YWHAZP5, IFRD1, USP17L19,
EIF4HP1, DNASE1, ARHGAP44, GMPPB, ZNF652, RPL32, KXD1, PLEKHA3, MYO3B, USP17L17, PLCD4, EEF1A1P5, PMS2P7, OSBPL10, H2BC11, IGHVIII-38-1, DDB1, CYCSP22, IGHVII-30-1, SERAC1, ASCL5, GPATCH2, IGHV4-28, WWP1P1, WDPCP,
ZNF277, MT-CO1, H3C3, AHSA2P, POU2F3, MAP1LC3B, DSTNP5, RPL13, SUMO2P1, PPARA, RPS8, EFR3B, ALYREF, HTATSF1P1, YY1, HNRNPA1P54, TEX2, EEF1A1P24, CUL3, TIMM50, CCT7P2, FMR1, MARVELD2, ZNF347, IPO7P2
